Organism: Mus musculus
Source: Enrichr library KOMP2 Mouse Phenotypes 2022
Set type: genes associated with a phenotype
Resource: https://www.mousephenotype.org/

Genes (12):
Tpm1, Mysm1, Rapgefl1, Golm1, Dnase2b, Mta1, Tecpr2, Rad18, Whrn, Bbx, Cdca8, Myo7a

Set: Increased Thermal Nociceptive Threshold (MP:0001973)
